Relations of Saccharomyces cerevisiae HAS1 in curated interaction databases, through Pathway Commons

HAS1 interacts with AAC1 (IntAct/BioGRID) [PMID 16554755]; BMS1 (IntAct/BioGRID) [PMID 10684247, 16429126, 21724601]; CTR9 (IntAct) [PMID 10684247]; DSN1 (BioGRID) [PMID 21107429]; ESF1 (IntAct) [PMID 29054886]; GAR1 (IntAct/BioGRID) [PMID 18467557]; GLE1 (IntAct) [PMID 10684247]; IMP4 (BioGRID) [PMID 21724601]; KRI1 (IntAct/BioGRID) [PMID 16554755]; KRR1 (IntAct/BioGRID) [PMID 10684247, 12150911, 29054886]; LSG1 (IntAct/BioGRID) [PMID 16429126, 16554755]; MDN1 (IntAct) [PMID 16429126]; MRT4 (IntAct/BioGRID) [PMID 16429126, 19789271, 19797079]; NDC1 (IntAct) [PMID 10684247]; NHP2 (IntAct/BioGRID) [PMID 11805826, 16429126]; NIP7 (IntAct/BioGRID) [PMID 16429126, 16554755]; NMD3 (IntAct) [PMID 16429126]; NOB1 (IntAct/BioGRID) [PMID 16554755]; NOC4 (IntAct/BioGRID) [PMID 10684247, 29361028]; NOP14 (IntAct/BioGRID) [PMID 10684247, 12150911, 16429126]; NOP16 (IntAct) [PMID 10684247]; NOP2 (IntAct/BioGRID) [PMID 11805826, 16429126, 16554755]; NOP58 (BioGRID) [PMID 12150911, 21558325, 21825077]; NOP9 (BioGRID) [PMID 17956976]; NSA2 (IntAct/BioGRID) [PMID 10684247, 11805826, 16429126, 25877921].
HAS1 interacts with NUP133 (IntAct) [PMID 10684247]; NUP188 (IntAct) [PMID 10684247]; NUP85 (IntAct) [PMID 10684247]; OLA1 (IntAct) [PMID 10684247]; ORC1 (BioGRID) [PMID 20595233]; PNO1 (IntAct) [PMID 10684247]; PUS7 (IntAct) [PMID 16554755]; PWP1 (IntAct) [PMID 16429126]; PWP2 (IntAct/BioGRID) [PMID 12150911, 16429126, 21724601, 21825077]; RPF1 (IntAct/BioGRID) [PMID 11805826, 16429126]; RPF2 (IntAct/BioGRID) [PMID 11805826, 16429126, 21926967, 22319211, 23788678, 24636992 and 1 more]; RPL13A (IntAct) [PMID 16429126]; RPL18A (IntAct) [PMID 16429126]; RPL23A (IntAct) [PMID 16429126]; RPL27A (IntAct) [PMID 16429126]; RPL28 (IntAct) [PMID 16429126]; RPL3 (IntAct) [PMID 16429126]; RPL30 (IntAct) [PMID 16429126]; RPL35A (IntAct) [PMID 16429126]; RPL38 (IntAct) [PMID 16429126]; RPL5 (IntAct) [PMID 16429126]; RPL7A (IntAct) [PMID 16429126]; RRP1 (IntAct/BioGRID) [PMID 15100437, 16429126]; RRP12 (IntAct) [PMID 16429126]; RRP15 (BioGRID) [PMID 15769876].
HAS1 interacts with RRP36 (IntAct) [PMID 29054886]; RRS1 (IntAct) [PMID 16429126]; SEN1 (IntAct) [PMID 18342605]; SNU13 (IntAct) [PMID 10684247]; SSA1 (IntAct) [PMID 19536198]; SSA2 (IntAct) [PMID 19536198]; TOM1 (BioGRID) [PMID 27552055]; TPK1 (BioGRID) [PMID 16319894]; TYW1 (IntAct) [PMID 16429126]; URB1 (IntAct/BioGRID) [PMID 15226434, 16429126]; URB2 (IntAct) [PMID 16429126]; UTP20 (IntAct) [PMID 16429126].